Transcription factor: CG9895 (uncharacterized protein)
Species: Drosophila melanogaster
Database: TFLink, small- and large-scale evidence

Targets (3):
- en (engrailed)
- Ubx (Ultrabithorax)
- Hand (hand)
